Organism: Homo sapiens
Source: DisGeNET, all sources
Class: Finding

Score 0.1 to 0.3 (11):
COL5A1 COL5A2 MGP SON ADAMTS2 MORC2 XYLT1 UBA5 SLC2A10 B3GALT6 NPHP3-ACAD11

Disease: Soft, doughy skin
UMLS: C1849043
